GO term: vitamin D binding
Species: Mus musculus
Database: Gene Ontology annotations
Description: Binding to vitamin D, any of a group of related, fat-soluble compounds that are derived from delta-5,7 steroids and play a central role in calcium metabolism. Specific forms of vitamin D include calciferol (ergocalciferol; vitamin D2) and cholecalciferol (calciol; vitamin D3).
Identifier: GO:0005499
Parent terms: is a steroid binding; is a vitamin binding
Child terms with annotated genes: D3 vitamins binding (3)
Aspect: molecular function
Evidence codes: IBA biological aspect of ancestor; IEA electronic annotation; ISO sequence orthology

Genes annotated directly (3):
- Gc (vitamin D binding protein): enables, IEA; IBA; ISO
- Comp (cartilage oligomeric matrix protein): enables, ISO
- Vdr (vitamin D (1,25-dihydroxyvitamin D3) receptor): enables, IBA; ISO

Further genes annotated to more specific terms (1):
- Cyp2r1 (cytochrome P450, family 2, subfamily r, polypeptide 1)
